Organism: Macaca mulatta
Source: Gene Ontology annotations
Aspect: biological process
Evidence codes: IBA biological aspect of ancestor; IEA electronic annotation

Genes annotated directly (2):
- ABHD6 (abhydrolase domain containing 6, acylglycerol lipase): involved in, IEA
- ACP6 (acid phosphatase 6, lysophosphatidic): involved in, IBA; IEA

GO term: lysobisphosphatidic acid metabolic process
The chemical reactions and pathways involving a lysobisphosphatidic acid. A lysobisphosphatidic acid is a lysophosphatidic acid having the unusual property of a phosphodiester moiety linked to positions sn-1 and sn1' of glycerol; and two additional fatty acids esterified to the glycerol head group.
Identifier: GO:2001311
Synonyms: bis(monoacylglycerol) hydrogen phosphate (BMP) metabolic process; bis(monoacylglycerol) hydrogen phosphate (BMP) metabolism; bis(monoacylglycerol) hydrogen phosphate metabolic process; bis(monoacylglycerol) hydrogen phosphate metabolism; LBPA metabolic process; LBPA metabolism
Parent terms: is a glycerophospholipid metabolic process; is a alditol phosphate metabolic process
